Organism: Homo sapiens
Source: Enrichr library ENCODE Histone Modifications 2015
Set type: genes marked by a histone modification in a cell type, from ChIP-seq
Resource: http://genome.ucsc.edu/ENCODE/downloads.html

Genes (1999):
AARSD1, AATF, ABCA8, ABCA9, ABCB7, ABCB8, ABCF3, ABCG2, ABHD11, ABHD6, ACAD11, ACAD9, ACADL, ACADS, ACBD6, ACBD7, ACCS, ACOT8, ACOX3, ACP2, ACTA2, ACTL6A, ACTR10, ACTR2, ACTR3C,
ACTR5, ACTRT3, ACVR1C, ACY3, ACYP1, ADAMTS17, ADGRE3, ADGRE4P, ADK, ADNP2, AFG3L1P, AGAP2, AGAP2-AS1, AGBL3, AGGF1, AGL, AGO3, AGXT2, AIFM1, AIP, AK1, AK3, AK9, AKAP5, AKR1C3,
AKR1C4, ALG12, ALG8, ALG9, ALKBH2, ALKBH4, ALKBH7, ALOX12P2, ALS2, AMACR, AMDHD1, AMZ2P1, ANAPC1, ANAPC10, ANAPC16, ANAPC2, ANGPTL1, ANKFY1, ANKRA2, ANKRD13C, ANKRD13C-DT, ANKRD17, ANKRD18B, ANKRD31, ANKRD34B,
ANKRD42, ANKRD46, ANKRD55, ANKRD65, ANO6, ANTXR2, ANXA13, ANXA7, AP1G1, AP2B1, APBA3, APEH, APEX1, APIP, APLF, APLN, APOA5, APOBEC3H, APOLD1, APOOL, APPL1, ARAF, ARAP2, ARB2A, AREL1,
ARFIP2, ARG2, ARHGAP10, ARHGAP17, ARHGAP24, ARHGAP26, ARHGAP31, ARHGAP42, ARHGEF26-AS1, ARL1, ARL11, ARL13B, ARL15, ARL6, ARMC7, ARMC9, ARMH3, ARPC2, ARPC3, ASB8, ASPA, ASPM, ASRGL1, ASTE1, ATAD1,
ATAD5, ATG4C, ATG4D, ATG5, ATG7, ATP10D, ATP5MJ, ATP6V1C1, ATP6V1D, ATP6V1E1, ATP6V1G1, ATP8A1, ATPSCKMT, ATR, ATRIP, ATXN7L3B, AUNIP, AZGP1P1, AZIN2, B3GALT1, B3GNT3, B4GALNT1, B4GALT3, B9D2, BABAM2,
BANF1, BATF2, BBC3, BBS1, BBS10, BBS4, BBS5, BCAP29, BCAR4, BCCIP, BCDIN3D, BCL2L13, BCL2L15, BCRP2, BDNF-AS, BDP1, BET1, BEX2, BEX5, BICRA, BID, BIN1, BIRC6, BLM, BLNK,
BLOC1S2, BLTP3A, BMS1P4, BNIP1, BOLA3, BOLA3-DT, BORCS8, BORCS8-MEF2B, BPGM, BPHL, BPIFB1, BPNT1, BRCA2, BRF2, BSDC1, BSG, BTBD10, BTD, BUD23, C10orf88, C11orf58, C11orf71, C12orf57, C15orf40, C16orf95,
C18orf54, C19orf44, C19orf53, C1GALT1C1, C1orf174, C1orf35, C20orf96, C2orf42, C2orf68, C2orf69, C2orf76, C3orf38, C4orf36, C5AR1, C6orf132, C7, C8orf82, C9orf43, CA9, CADM2, CADPS2, CAGE1, CAMK1, CAMKMT, CAPN10,
CAPNS1, CARD16, CARD8, CARS2, CASC2, CASS4, CAT, CAVIN1, CBFB, CBR1, CBX3P2, CBX5, CBX6, CBY1, CC2D2B, CCAR1, CCDC102B, CCDC110, CCDC116, CCDC121, CCDC134, CCDC149, CCDC167, CCDC169, CCDC169-SOHLH2,
CCDC174, CCDC181, CCDC28A, CCDC63, CCDC88A, CCL17, CCNK, CCSAP, CCT3, CCT6B, CCT8, CD160, CD320, CD3D, CD46, CD52, CD7, CDAN1, CDC123, CDC16, CDC23, CDC25C, CDC26, CDC5L, CDCA2,
CDCP2, CDH16, CDHR2, CDK12, CDK17, CDK19, CDK2, CDK5RAP1, CDKL3, CDKN1A, CENPH, CENPO, CEP126, CEP170, CEP192, CEP290, CEP44, CEP57L1, CEP76, CEP83, CEPT1, CERS6, CES1, CES1P1, CES2,
CETN3, CFAP161, CFAP210, CFAP298, CFAP52, CFAP53, CFAP68, CFAP69, CFD, CFLAR, CHAC2, CHADL, CHAF1B, CHCHD4, CHCT1, CHID1, CHMP3, CHMP7, CHRNA6, CHST6, CHST7, CHURC1, CHURC1-FNTB, CIAO2B, CIB1,
CIMAP3, CIMIP2A, CINP, CIT, CKAP2, CKS1B, CLASP1, CLCN7, CLDN12, CLDN25, CLDN4, CLINT1, CLK1, CLN6, CLNS1A, CLOCK, CLRN2, CMTM3, CNOT10, CNOT2, CNOT9, CNPY1, CNPY4, COA5, COASY,
COBL, COG4, COIL, COL5A2, COL8A1, COLGALT2, COMMD1, COMMD2, COMMD3, COMMD3-BMI1, COMMD6, COMTD1, COPS4, COQ7, CORO7, CORO7-PAM16, COXFA4L3, CPA6, CPEB3, CPSF2, CPVL, CRADD, CRCP, CREB3, CREB3L4,
CREG1, CREM, CRIP3, CRLS1, CROT, CRY2, CRYAB, CRYBG1, CRYZ, CSGALNACT2, CSRP2, CSTA, CSTF2, CTNNBL1, CTPS2, CTSA, CTSL, CTSO, CTTNBP2NL, CTU1, CUL2, CWC25, CWC27, CWF19L1, CWF19L2,
CX3CL1, CXCL17, CXXC4, CYB561D2, CYB5B, CYP26A1, CYP2U1, CYP4F11, CYP4F12, CYP4V2, CYP8B1, CZIB, DAB2, DANCR, DAND5, DBF4, DCAKD, DCHS2, DCK, DCP1A, DCP1B, DCUN1D5, DDC, DDHD2, DDO,
DDX11, DDX19B, DDX20, DDX41, DDX47, DDX52, DECR1, DEFB129, DENND1B, DESI2, DFFA, DGKE, DGUOK, DHDDS, DHDH, DHRS12, DHX29, DHX38, DHX57, DHX8, DIPK1A, DIS3L, DISP1, DLGAP5, DLX2,
DNAAF1, DNAAF10, DNAAF19, DNAAF4-CCPG1, DNAAF9, DNAH14, DNAH7, DNAJC11, DNAJC12, DNAJC18, DNAJC24, DNAJC30, DNAL1, DNASE2, DNM3OS, DOHH, DOLK, DOLPP1, DPAGT1, DPF3, DPH3, DPM1, DPM3, DPY30, DRAM1,
DSC3, DSE, DTX3L, DTYMK, DUS2, DUS3L, DYM, DYNC2H1, DYNLT3, E2F7, EAF1, ECH1, ECHDC2, ECPAS, EDEM2, EDRF1, EED, EEF1AKMT2, EEF1D, EFCAB12, EFCAB13, EFCAB7, EFCAB9, EFNB1, EFR3A,
EID2, EIF1AD, EIF2AK1, EIF2B5, EIF2S3, EIF3H, EIF3I, EIF5A, ELF1, ELMOD3, ELOF1, ELP3, ELP6, EMC1, EME1, EMSY, ENTREP3, EPB41L4A-AS1, EPCIP, EPM2A, ERCC6, ERCC6L, ERCC6L2, ERI1, ERICH4,
ERICH6, ERLIN2, ERMAP, ERP44, ERV3-1, ESPL1, ETNK1, EVPL, EVPLL, EXOC4, EXOSC1, EXOSC3, FAAP100, FABP5P3, FAM111B, FAM13A, FAM181B, FAM185A, FAM221B, FAM234B, FAM32A, FAM47E, FAM53C, FAN1, FBXL12,
FBXL6, FBXL8, FBXO10, FBXO15, FBXO21, FBXO22, FBXO3, FBXO34, FBXO4, FBXO42, FBXW2, FBXW4, FBXW9, FCF1, FCHO2, FCMR, FEN1, FGF16, FGG, FGGY, FH, FHIP1B, FHIT, FHL2, FICD,
FIG4, FKBP2, FLII, FLJ21408, FLT3LG, FLVCR1, FLVCR1-DT, FLVCR2, FLYWCH2, FMO5, FPGS, FPGT, FPGT-TNNI3K, FRMD1, FRY, FTCD, FUBP1, FUT2BP, FXR1, FYRD1, G3BP2, G6PC1, GABARAP, GABPB1, GALK1,
GAPVD1, GAR1, GATC, GBA1LP, GBA2, GCC2, GCH1, GCHFR, GDAP2, GEM, GEMIN4, GEN1, GET1, GET3, GFI1B, GFM2, GFOD2, GGA1, GGACT, GHDC, GID4, GK5, GLB1L, GLOD4, GLOD5,
GLRA3, GLT8D2, GLUL, GMNN, GMPPA, GNE, GNL2, GNRHR2, GNS, GOLGA4, GOLGA7, GOLGB1, GOLM2, GON4L, GOPC, GORASP1, GOSR2, GPATCH11, GPATCH2, GPATCH2L, GPATCH4, GPATCH8, GPC2, GPI, GPN2,
GPX8, GRB2, GRB7, GSTM4, GSTO1, GTF2E1, GUCY2EP, GUSBP11, GUSBP4, GUSBP5, GYG1, GYS1, H1-10, H1-10-AS1, H2BC11, H2BC12, H2BC15, H2BC17, H2BC9, HAGH, HAMP, HARS1, HAVCR1, HAX1, HBS1L,
HCAR1, HCAR3, HCN3, HDAC1, HDAC2, HDAC8, HDHD2, HEBP2, HELQ, HEPACAM2, HEXA, HEXA-AS1, HIBCH, HIGD2A, HIGD2B, HILPDA, HJURP, HLA-H, HM13, HMBOX1, HMCN1, HMGXB3, HMGXB4, HNF1B, HNRNPA1L2,
HNRNPF, HOMER1, HOXA13, HPS3, HPS4, HSBP1, HSD17B4, HSD17B6, HSD52, HSPA6, HSPH1, HVCN1, HYCC2, HYPK, ICAM3, ICE2, IDE, IDS, IER3IP1, IFIT2, IFITM1, IFT172, IFT22, IFT57, IGF1R,
IHO1, IK, IL12A, IL12RB1, IL22RA1, IL27RA, IL2RG, IL4R, ILF2, IMPDH2, INAVA, ING1, INO80D, INO80E, INSYN2B, INTS13, INTS5, IPO11, IPO5, IPO7, IQCB1, IQCE, IRAK2, ISCA1, ISOC1,
ITGB1BP1, ITIH3, ITM2C, ITPA, ITPRID2, ITPRIPL1, ITPRIPL2, JKAMP, JMJD1C, KANSL1L, KAT2B, KATNAL1, KATNIP, KBTBD4, KCND2, KCNE4, KCNF1, KCNN4, KCTD10, KCTD13, KCTD14, KCTD16, KCTD18, KCTD20, KDM4C,
KDM5A, KIAA1328, KIAA1958, KICS2, KIF14, KIF22, KIF2A, KIF2C, KIF3B, KIF4A, KIF6, KIF7, KIFAP3, KLC2, KLF13, KLHDC3, KLHL20, KLHL28, KLHL30, KLHL42, KNG1, KPNA6, KTI12, L3HYPDH, LAMB2,
LAMTOR1, LAMTOR3, LAPTM4A, LARGE2, LARP4, LARS2, LAS1L, LAX1, LCMT2, LDAH, LDHD, LDLRAP1, LEPROTL1, LHFPL1, LHPP, LIAT1, LIG1, LIG3, LIMA1, LIN7B, LINC00265, LINC00310, LINC00426, LINC00467, LINC00471,
LINC00526, LINC00574, LINC00612, LINC01512, LINC01530, LIPH, LIPT1, LIPT2, LITAF, LMAN2, LMBRD2, LMNTD1, LMOD1, LNPEP, LOC100128126, LOC100128361, LOC100129387, LOC100129858, LOC100129961, LOC100130987, LOC100131257, LOC100132707, LOC100133991, LOC100270804, LOC100287314,
LOC100287765, LOC100288069, LOC100288842, LOC100288974, LOC100505549, LOC100505648, LOC100505715, LOC100505783, LOC100505876, LOC100505894, LOC100505933, LOC100505989, LOC100506013, LOC100506207, LOC100506385, LOC100506649, LOC100506660, LOC100506713, LOC100507032, LOC100507240, LOC100507250, LOC100507410, LOC100507462, LOC144486, LOC220906,
LOC257396, LOC283194, LOC284385, LOC285540, LOC338739, LOC339290, LOC339807, LOC374443, LOC375190, LOC387895, LOC388553, LOC390940, LOC401022, LOC401164, LOC441242, LOC441461, LOC554206, LOC641298, LOC643923, LOC645166, LOC645431, LOC645434, LOC646627, LOC646851, LOC647323,
LOC648691, LOC728084, LOC728730, LOC728752, LOC729852, LOC729970, LOC730227, LOC96610, LPXN, LRCH3, LRGUK, LRIF1, LRIG3, LRR1, LRRC23, LRRC58, LRRC59, LRRC8B, LRRC8C, LRRIQ1, LRRIQ3, LRWD1, LTN1, LTO1, LUC7L,
LUC7L3, LUZP6, LY6S-AS1, MACROH2A2, MAK16, MANBA, MANBAL, MANEA, MANSC4, MAP2K5, MAP3K14, MAP3K3, MAP4, MAPDA, MAPK7, MAPKAP1, MARCHF5, MARF1, MB, MBOAT4, MCHR1, MCIDAS, MCM4, MCMDC2, MCOLN1,
MCPH1, MCTS2, MED12L, MED16, MED24, MED25, MED30, MED4, MELTF, MESP1, MESP2, MEST, METTL14, METTL16, METTL21A, METTL21C, METTL27, METTL5, METTL6, MFAP1, MGC16275, MIDEAS, MINDY2, MINDY3, MIR1204,
MIR145, MIR2110, MIR3143, MIR330, MIR3655, MIR378D2, MIR3936HG, MIR4317, MIR4522, MIR4665, MIR4670, MIR4733, MIR4741, MIR526B, MIS18BP1, MISO1, MKNK1, MLH1, MLH3, MLKL, MMADHC, MMP14, MMP7, MMS22L, MOB1A,
MOB4, MOGS, MON1A, MORN2, MPHOSPH6, MPP1, MPPE1, MPZL1, MPZL3, MRE11, MRM1, MRM3, MROCKI, MRPL10, MRPL11, MRPL16, MRPL17, MRPL18, MRPL19, MRPL27, MRPL32, MRPL33, MRPL47, MRPL51, MRPS12,
MRPS18A, MRPS22, MRPS27, MRPS35, MRPS9, MRTFA, MRTO4, MT1E, MT1G, MT1X, MTAP, MTARC1, MTERF2, MTF1, MTHFR, MTHFS, MTIF2, MTIF3, MTMR2, MTPN, MTR, MUC13, MUL1, MUM1, MUTYH,
MX2, MYCBP, MYH16, MYL6B, MYO1E, MYO3B, MYO5A, MYO6, MYOF, NAA15, NAA25, NAA38, NAGA, NAGLU, NAP1L5, NAPEPLD, NAT10, NAT14, NAT9, NAXD, NBPF3, NCAPD2, NCKAP5, NCOA3, NCOA7,
NCR1, NCSTN, NDUFA11, NDUFA2, NDUFA5, NDUFAF5, NDUFAF6, NDUFAF7, NDUFB3, NDUFS3, NECAP2, NEK1, NEK11, NEK9, NELFA, NFATC2, NFATC2IP, NFKBIZ, NFU1, NFXL1, NGLY1, NHLRC2, NIF3L1, NIPA1, NIT1,
NLN, NLRC4, NME1, NME1-NME2, NME6, NME9, NOC2L, NOC3L, NOD1, NOL6, NOL7, NOP2, NOP53, NOP58, NOPCHAP1, NOTCH2NLA, NPM2, NPM3, NPNT, NPY1R, NR2C1, NR2C2AP, NR3C2, NRBF2, NRSN2,
NSA2, NSUN6, NTPCR, NUBP1, NUCB1, NUDCD3, NUDT12, NUDT8, NUGGC, NUP160, NUP188, NUP214, NUP54, NUP93, NUTM1, NXF1, OAS2, OCA2, ODF2L, OFD1, OGDHL, OGFOD1, OIP5-AS1, ONECUT1, OPA3,
OPRL1, OS9, OSBPL7, OSBPL8, OSGEP, OSGIN1, OTUD3, OTUD4, OTUD5, OTUD6B, OTULIN, OVOL2, OXCT1, OXSM, OXTR, PAFAH1B3, PAIP1, PAK1IP1, PAM, PANK2, PANX1, PAPOLG, PARD6G, PARP10, PARP4,
PARVA, PAXBP1, PBXIP1, PCCA, PCDHA7, PCDHB1, PCDHB10, PCDHB11, PCDHB14, PCDHB18P, PCDHB9, PCDHGA1, PCDHGA3, PCDHGB2, PCDHGC3, PCGF6, PCID2, PCNX4, PCYOX1L, PCYT1A, PDAP1, PDCD5, PDP2, PDSS1, PEAK1,
PELI3, PEMT, PET117, PEX11A, PEX11B, PEX26, PFAS, PFDN2, PFKFB1, PGAP1, PGAP3, PGGT1B, PGM1, PGRMC2, PHAX, PHC3, PHLDB2, PHLDB3, PHOSPHO2, PHOSPHO2-KLHL23, PHYKPL, PI3, PICALM, PIERCE1, PIGC,
PIGH, PIGL, PIGP, PIGX, PIH1D2, PIK3AP1, PIK3C3, PIK3R2, PIK3R4, PINX1, PIP4K2B, PIP4P2, PKIB, PKP4, PLA1A, PLA2G15, PLA2G1B, PLCB1, PLCD3, PLEC, PLEKHA4, PLEKHA8P1, PLEKHB2, PLEKHH1, PLEKHM3,
PLPBP, PLPP7, PLPPR1, PLRG1, PM20D2, PMEL, PMM2, PMS2, PNKD, PNPLA2, PNPT1, POFUT1, POLB, POLD2, POLDIP2, POLDIP3, POLE3, POLG2, POLK, POLR1C, POLR2C, POLR2D, POLR2H, POLR2K, POLR3E,
POLR3K, POP1, POP4, POTEF, PPCS, PPFIA1, PPHLN1, PPIC, PPIG, PPIH, PPIL1, PPM1D, PPP1R21, PPP2CA, PPP5C, PRAME, PRDM4, PRDX3, PRDX4, PREPL, PRICKLE4, PRIM1, PRKACB, PRKCA, PRKCH,
PRKD2, PRKDC, PRMT7, PRMT9, PROZ, PRP4K, PRPF31, PRPF38B, PRPF4, PRPSAP1, PRPSAP2, PRR14, PRSS22, PSCA, PSENEN, PSMA5, PSMB10, PSMB2, PSMB4, PSMB7, PSMC1, PSMC3, PSMC3IP, PSMC5, PSMC6,
PSMD14, PSMG2, PSRC1, PTAR1, PTBP2, PTCH1, PTGDR2, PTGFRN, PTK2B, PTP4A1, PTPA, PTPN2, PYGO2, PYY, PZP2P, QARS, QPCTL, QRSL1, RAB10, RAB13, RAB33B, RAB3GAP1, RAB4B, RAB4B-EGLN2, RAB9A,
RAB9B, RABGAP1L, RAD51, RAD51AP1, RAD51AP2, RAD51C, RAD54L, RAET1G, RANBP10, RANBP3, RANBP6, RARRES2, RARS1, RASGRF2, RASSF6, RBBP9, RBL1, RBM12B, RBM28, RBM33, RBM34, RBM4, RBM41, RBM4B, RBM5,
RBM8A, RBSN, RC3H2, RCAN3, RCAN3AS, RCHY1, RCL1, RDH11, RDH14, RECQL5, RELB, RETSAT, RFC4, RFX5, RGL2, RGN, RGP1, RGR, RGS9BP, RHEX, RHOV, RIN1, RIN2, RINL, RIOK2,
RIOK3, RIPK2, RIPOR3, RIPPLY2, RMC1, RMDN3, RMI1, RMP64, RMRP, RNASEK, RNASEK-C17orf49, RND1, RNF111, RNF126P1, RNF138, RNF145, RNF150, RNF169, RNF2, RNF215, RNF41, RNF8, RNPS1, RORC, RPA2,
RPAP2, RPF1, RPF2, RPGR, RPH3AL, RPIA, RPL23A, RPL24, RPL36, RPL41, RPP14, RPP38, RPRD1A, RPRD1B, RPS14, RPS19, RPS26, RPS4Y1, RPS6KA5, RPS6KB1, RPUSD3, RRAD, RRM2B, RRN3, RS1,
RSAD1, RSAD2, RSBN1, RSF1, RSPH3, RSPH4A, RSRC1, RSU1, RTCA, RTF2, RTL8C, RTL9, RTN4IP1, RUFY2, RUNDC1, SAA4, SAE1, SAFB, SAFB2, SAMD12, SAP30BP, SARNP, SASS6, SC5D, SCAMP1,
SCFD2, SCML2, SCPEP1, SDF2, SDHAF1, SDHAF4, SDHC, SDHD, SDSL, SEC14L1, SEC14L2, SEC23B, SEC24A, SELENOS, SEMA3A, SEMA7A, SERHL2, SERINC1, SERPINA4, SERPING1, SETDB1, SETDB2, SF3A3, SFT2D2, SGF29,
SGK1, SGMS2, SGSM1, SH3BGRL3, SH3GLB1, SHBG, SHQ1, SHROOM4, SIRT2, SKIC8, SLC16A10, SLC16A5, SLC17A5, SLC18B1, SLC19A3, SLC23A2, SLC25A11, SLC25A12, SLC25A18, SLC25A19, SLC25A32, SLC25A37, SLC25A38, SLC25A53, SLC27A2,
SLC2A1, SLC2A6, SLC30A9, SLC35A3, SLC35B3, SLC35C1, SLC35H1, SLC38A9, SLC39A1, SLC44A2, SLC52A2, SLC5A3, SLC5A6, SLC5A9, SLC61A1, SLC7A6, SLC7A6OS, SLC8B1, SLC9A8, SLFN5, SLX9, SMC6, SMIM12, SMIM20, SMPD1,
SMTN, SMYD1, SNAI2, SNAI3-AS1, SNAP29, SNAPC1, SNAPC3, SNAPIN, SNF8, SNHG11, SNHG20, SNRNP48, SNRPA, SNRPB, SNRPD1, SNRPD3, SNTA1, SNU13, SNX12, SNX14, SNX17, SNX21, SNX24, SNX3, SOCS4,
SOD1, SOD3, SP110, SP140, SP140L, SPACA5, SPAG16, SPATA20, SPATA6L, SPATA7, SPCS3, SPECC1, SPTY2D1, SQOR, SRP14, SRP19, SRPK1, SRPK2, SRSF8, SS18, SSNA1, ST20-MTHFS, ST3GAL5, STAG3L4, STAM,
STAR, STARD5, STEAP1, STIM2, STK11IP, STK38, STN1, STOML2, STOX2, STPG1, STRIP2, STT3A, STX10, STX12, STX17, STX18, STXBP3, SUCLA2, SUGCT, SUGT1, SUMF2, SURF6, SVEP1, SWAP70, SYF2,
SYNJ2BP, SYNJ2BP-COX16, SYS1, SYS1-DBNDD2, SYTL3, TACC2, TACO1, TADA3, TAF12, TAF13, TAF1B, TAF1C, TAF2, TAF7, TAGLN2, TALDO1, TAMM41, TAPBPL, TARS1, TARS2, TASP1, TBC1D12, TBC1D2, TBC1D22B, TBC1D7,
TBC1D9, TBCB, TBCD, TBX2, TCEA2, TCEAL4, TCEAL9, TCEANC2, TCERG1, TCP11L2, TCTN1, TDRD3, TECPR2, TEPSIN, TET2, TFF2, TFPI, TGFBRAP1, TGOLN2, THAP2, THAP6, THAP7-AS1, THAP9, THEM4, THPO,
THSD1P1, THUMPD3, THYN1, TICRR, TIMELESS, TIMM10B, TIMM17A, TIMM22, TIMM8A, TIMM8B, TINAGL1, TIPIN, TIRAP, TJAP1, TLCD2, TMCC1, TMCO1, TMED6, TMED8, TMEM106B, TMEM126A, TMEM140, TMEM143, TMEM145, TMEM161A,
TMEM17, TMEM184C, TMEM185A, TMEM202, TMEM205, TMEM214, TMEM220, TMEM230, TMEM25, TMEM267, TMEM268, TMEM278, TMEM43, TMEM59, TMEM62, TMEM64, TMEM67, TMEM9, TMOD3, TMPRSS5, TMTC3, TMTC4, TMX1, TMX3, TNFRSF10A,
TNFRSF10A-DT, TNFRSF17, TNFRSF21, TNFSF13, TNPO1, TNPO3, TOB2P1, TOMM5, TOMM6, TOMM70, TOP3A, TOP3B, TOPBP1, TOPORS, TP53RK, TPP1, TPPP3, TRADD, TRAF5, TRAM1L1, TRAP1, TRAPPC13, TRAPPC4, TRAPPC6B, TRIAP1,
TRIM25, TRIM41, TRIM44, TRIM9, TRIP4, TRMT10B, TRMT10C, TRMT44, TRMT6, TRMT61B, TRNT1, TRUB1, TSC22D4, TSEN15, TSEN2, TSEN34, TSG101, TSLIG1, TSPAN4, TSPAN7, TSPYL1, TSTD2, TTC21A, TTC23L, TTC27,
TTC31, TTC8, TTLL4, TUBA1A, TUBD1, TUBGCP4, TUFT1, TUT7, TWF2, TXLNGY, TYK2, TYMSOS, U2AF1L4, UBA6-DT, UBA7, UBAP1, UBE2B, UBE2D4, UBE2G2, UBE2S, UBE2V1, UBL5, UBLCP1, UBQLN2, UBR1,
UBR2, UFD1, UFL1, UGT2B7, UHRF2, UMPS, UNC50, UPF2, UPF3A, UQCC6, UQCRC1, UQCRC2, UQCRH, URM1, USE1, USHBP1, USP11, USP32, USP35, USP47, USP49, USP53, UTP18, UTP25, UTP3,
UTP6, UXT, VAMP8, VCF1, VHL, VIPAS39, VLDLR, VPS11, VPS13B, VPS25, VPS26B, VPS29, VPS33A, VPS33B, VPS39, VRK3, VSIR, VTI1A, VTI1B, VWA8, WARS1, WASH2P, WDHD1, WDR24, WDR27,
WDR3, WDR35, WDR44, WDR45, WDR55, WDR73, WDR93, WWOX, XAB2, XAF1, XKR9, XKRX, XPA, XPC, XPNPEP1, XPO5, XRN1, XTBD1, XXYLT1, XYLT2, YAE1, YEATS4, YIPF3, YTHDC1, YY1AP1,
ZAP70, ZBED3, ZBED5, ZBED8, ZBTB26, ZBTB43, ZBTB8B, ZC3H13, ZC3H14, ZC3HC1, ZCCHC17, ZCCHC18, ZCCHC7, ZCRB1, ZDBF2, ZDHHC19, ZDHHC23, ZDHHC7, ZER1, ZFC3H1, ZFP1, ZFP2, ZFP36L1, ZFYVE19, ZFYVE26,
ZKSCAN3, ZKSCAN7, ZMPSTE24, ZMYM1, ZMYND11, ZNF101, ZNF107, ZNF112, ZNF121, ZNF138, ZNF14, ZNF140, ZNF142, ZNF155, ZNF16, ZNF169, ZNF174, ZNF180, ZNF182, ZNF202, ZNF221, ZNF222, ZNF225, ZNF226, ZNF25,
ZNF268, ZNF274, ZNF283, ZNF300, ZNF32, ZNF337, ZNF33B, ZNF350, ZNF382, ZNF391, ZNF396, ZNF417, ZNF420, ZNF426, ZNF433, ZNF441, ZNF461, ZNF484, ZNF490, ZNF501, ZNF512, ZNF519, ZNF528, ZNF529, ZNF549,
ZNF552, ZNF557, ZNF562, ZNF566, ZNF57, ZNF571, ZNF576, ZNF581, ZNF582, ZNF584, ZNF585B, ZNF597, ZNF599, ZNF611, ZNF614, ZNF615, ZNF630, ZNF648, ZNF660, ZNF669, ZNF682, ZNF69, ZNF700, ZNF704, ZNF707,
ZNF709, ZNF737, ZNF749, ZNF774, ZNF780A, ZNF790, ZNF791, ZNF805, ZNF808, ZNF813, ZNF816, ZNF816-ZNF321P, ZNF830, ZNF836, ZNF843, ZNF845, ZNF883, ZNRF2P1, ZRSR2, ZSCAN2, ZSCAN21, ZSCAN26, ZW10, ZWINT

Gene set: H2AFZ HepG2 hg19
